Hypoxia GSE4483
Homo sapiens, Enrichr library Disease Signatures from GEO down 2014

Study: GSE4483
Set type: genes differentially expressed in disease samples or models against controls
Resource: http://www.ncbi.nlm.nih.gov/geo/

Genes (300):
LOC100506725, MAP1B, VCP, MYB, HDGFL2, POLE, LOC100505902, BNC2, BRCA1, MASTL, LPCAT3, TMEM53, TK2, SNRNP70, ADIPOR2, SHISA2, DPP7, VSIG10, SNX1, MUC1, CASD1, DHX34, NOLC1, HCG18, TAF2,
CYREN, GPHRA, ZNF582, UMODL1-AS1, CREB3L4, ELMO2, UBQLN4, TMEM126B, GLMN, BUD23, TMEM129, COL18A1-AS1, G2E3, RPP40, NUP214, SCLY, MAPK4, TACO1, LRRTM1, MINDY1, SLC25A13, MRPL47, JTB, IFT52, TCF19,
TUBGCP5, DHX9, PNP, GABRR2, CLSPN, NPLOC4, TCF12, PADI3, REV1, ANTXR1, CRNKL1, FHOD1, METTL17, OSCP1, INTS6, LYPLA2, MSRB2, CIAPIN1, ZNF639, TP53I11, IL20RB, GFUS, KPNA6, FAIM2, YTHDF2,
CAPZA1, ISG20L2, GUSB, CBX5, DAXX, DPM2, CNOT1, SPTBN1, R3HCC1, NPEPL1, PLXNA1, TRUB1, SALL3, TUBAL3, ADAM19, GLRA2, ZW10, ARCN1, HNRNPA2B1, ACACB, UTP14C, MIS18A, CENPT, F11, ZNRF3,
SUGT1, UBLCP1, WRAP73, C10orf88, PHF20L1, PPIP5K1, XRCC5, TTPAL, SPAG7, MLXIP, DDX60L, TDRKH, CTDSP1, PTRH1, PDE7A, LHFPL6, NLRX1, LCE1E, SPART, RBM14, KERA, LY6E, PEX2, HDC, TBCE,
TECPR1, MICOS13, CPPED1, SZT2, RNF19B, EPB42, CHP1, CLBA1, DNAJC15, CRAMP1, CHFR, IMPDH2, SH3GL3, FDX2, FAM223A, NXF1, SMYD4, TBC1D14, CCDC61, MMACHC, TRMT6, EIF3K, ACIN1, LOC646870, NCAPG2,
AURKAIP1, ATP5MC1, MAMDC2, LGI3, CZIB, PRDM10, TAF1B, PLEKHG4, IPO7, ASXL3, TSPAN4, AASDHPPT, RIOK1, DCAF13, COPS3, COMMD5, ST7, FBF1, CYCS, POLR1B, HYLS1, TUBA1B, PPIA, RPS6KA4, FANCM,
ZFP30, SSB, SLC6A4, ZC3HAV1, VAC14, BIVM, CYB5R4, MARCHF8, RAD54L, GAP43, ALG3, HDGF, EXOC3, SIM2, HERC2, ATP5PB, COX5A, FIGNL1, ZBTB45, MAVS, C1orf35, GLA, SFXN2, CDK12, LACC1,
PEX14, IER3IP1, ZNF689, RBP1, LYSMD1, RBM4B, AKAP8L, HNRNPD, TNFSF10, ZC3H13, PDCD2, SLC43A3, TESPA1, ZNF365, TNFRSF1A, NCOA5, KAT14, NUP153, CYP11B1, LRRC10B, NOL9, PALM2AKAP2, FAT4, NRIP2, GBF1,
RAB5IF, PLPP4, DLGAP1, SHH, ZNF326, GADD45G, GRK4, ASL, NFIA, PARP14, EGFL8, GANAB, ZNF280C, RALGAPB, DCTN1, ADHFE1, IFRD2, RBBP4, HARS1, TMEM223, STAT2, GPR107, ZNF589, ZNF449, TFPT,
SMUG1, RABGGTA, UBAP2L, HTR2A, NEU3, CHST5, OASL, FKBP4, ILF3, CENPO, SIPA1L2, PA2G4, AKT1S1, TIMM22, SLC35H1, PBX3, PLAC8L1, CA5BP1, CAMSAP1, UBE2Q1, PEX16, CARS2, COQ3, LRRC41, CHRNA3,
PDCD4, PARG, HNRNPUL1, PAQR4, NFKBIB, PLEKHG2, OR2M4, MYCBP, ASIC1, SP100, BRMS1, PDE12, EXTL3, PSMA3, LRRC20, DENND4C, USP46, UBAP2, TOE1, MBNL3, PLAA, INO80E, USP42, NCAPD3, DOCK5
